Gene set: Hemimegalencephaly
Species: Homo sapiens
Database: Enrichr library Rare Diseases GeneRIF ARCHS4 Predictions
Set type: genes associated with a disease
Resource: https://www.ncbi.nlm.nih.gov/gene/about-generif

Genes (200):
SMG5, NPLOC4, AP3D1, ANKRD52, CPSF7, ACIN1, TRAPPC10, PRKCSH, DIDO1, SUPT5H, FBRS, HDLBP, CKAP5, TCF20, PRPF19, SNRNP70, CLTC, NUMA1, FAM168A, RP11-958N24.1, PCNX3, SAMD4B, LARP1, TRIP12, KDM2A,
NEURL4, ERF, CLUH, NSD1, SBF1, CHD3, PHF2, SEC16A, REXO1, UPF1, CCDC85C, SUPT6H, SKI, SCAF1, PTPN23, RAI1, PPP6R1, TRIO, ZSWIM8, DHX37, LDB1, RNF40, WNK1, HDGF, MCM3AP,
DYNC1H1, CAPN15, AKT1, ILF3, NDST1, TATDN2, RAD23B, SNRNP200, GTF2I, ZC3H7B, MTA2, HIRA, ACTN4, ABL1, MPRIP, UBE3C, CMTR1, TRIM28, FBXL19, ASXL1, NSD2, ATN1, CIC, BAG6, SEPTIN9,
PTPN11, DNM2, TAF15, MTSS2, HUWE1, FAM120A, LENG8, SART1, NOP9, DVL3, PRKDC, IRAK1, SRCAP, CENPB, KMT2B, DDX17, NFE2L1, GSE1, PPP1R9B, STRN4, PRRC2B, UBR4, EIF3B, SYMPK, CNOT1,
LMNB2, APH1A, TBC1D9B, PHRF1, EIF4G1, NUP210, REPIN1, CARM1, GCN1, ATXN2L, TRAF7, SENP3, HNRNPL, ZNF316, KHSRP, NELFB, KIFC1, SLC4A2, MTCL2, KMT2D, RANGAP1, GNB2, ZFP91, HCFC1, TNRC18,
HNRNPUL2, ZMIZ2, ARF3, INCENP, HECTD4, BCL9L, LRRC59, MAZ, PKD1P1, PRRC2A, EEF2, CCAR2, AGPAT3, ARHGAP35, POM121, ZNF664, CABIN1, EP400, ATXN7L3, SMARCD2, HTT, CEP170B, PRR12, NCOR2, BRD2,
GTF3C1, NACC1, INTS1, GATAD2A, PRPF8, INPPL1, MTA1, DDB1, GNB1, CHD4, ANAPC2, TAOK2, HERC2, PI4KA, U2AF2, HNRNPUL1, PLCG1, KLC2, POLE, LMNB1, MINK1, SGSM2, ADIPOR2, SPTAN1, NUP153,
SETD1A, KDM3B, SREBF2, GBF1, CNOT3, POLR2A, FAM168B, LSM14B, SRRM2, UBA1, GIT1, PTBP1, SCRIB, CDC42BPB, RAB35, BLTP2, PTPA, TRRAP, SF1, KDM5C, TNPO2, GANAB, PIEZO1, UBTF, SH3GLB2
